livers
Homo sapiens, Harmonizome dataset GeneRIF Biological Term Annotations

Set type: biological term
Association: gene-biological term associations from literature-supported statements describing functions of genes
Measurement: association by literature curation

Genes (76):
- SLCO1B3 (solute carrier organic anion transporter family member 1B3)
- PON1 (paraoxonase 1)
- BTG2 (BTG anti-proliferation factor 2)
- GSTA2 (glutathione S-transferase alpha 2)
- CHUK (component of inhibitor of nuclear factor kappa B kinase complex)
- MMP9 (matrix metallopeptidase 9)
- APOM (apolipoprotein M)
- ELAVL1 (ELAV like RNA binding protein 1)
- ABCC2 (ATP binding cassette subfamily C member 2)
- GRN (granulin precursor)
- CCN2 (cellular communication network factor 2)
- CYP3A4 (cytochrome P450 family 3 subfamily A member 4)
- CYP1A1 (cytochrome P450 family 1 subfamily A member 1)
- HGF (hepatocyte growth factor)
- IL2 (interleukin 2)
- GSTM1 (glutathione S-transferase mu 1)
- TLR2 (toll like receptor 2)
- LCN2 (lipocalin 2)
- ADIPOR1 (adiponectin receptor 1)
- TIMP1 (TIMP metallopeptidase inhibitor 1)
- TLR4 (toll like receptor 4)
- GH1 (growth hormone 1)
- PTCH1 (patched 1)
- POSTN (periostin)
- ENPP2 (ectonucleotide pyrophosphatase/phosphodiesterase 2)
- ABCC3 (ATP binding cassette subfamily C member 3)
- MBL2 (mannose binding lectin 2)
- ADIPOR2 (adiponectin receptor 2)
- MDM2 (MDM2 proto-oncogene)
- PDCD1 (programmed cell death 1)
- PLIN1 (perilipin 1)
- HNRNPD (heterogeneous nuclear ribonucleoprotein D)
- UGT1A1 (UDP glucuronosyltransferase family 1 member A1)
- NR1I3 (nuclear receptor subfamily 1 group I member 3)
- HNF4A (hepatocyte nuclear factor 4 alpha)
- CTNNB1 (catenin beta 1)
- NR1I2 (nuclear receptor subfamily 1 group I member 2)
- PDGFB (platelet derived growth factor subunit B)
- PPARA (peroxisome proliferator activated receptor alpha)
- BCL2L11 (BCL2 like 11)
- CXCL10 (C-X-C motif chemokine ligand 10)
- CDKN1A (cyclin dependent kinase inhibitor 1A)
- EPOR (erythropoietin receptor)
- SOCS3 (suppressor of cytokine signaling 3)
- PLIN2 (perilipin 2)
- GSTA1 (glutathione S-transferase alpha 1)
- ACOT12 (acyl-CoA thioesterase 12)
- APOB (apolipoprotein B)
- MIR148A (microRNA 148a)
- GSTT1 (glutathione S-transferase theta 1)
- CYP2B6 (cytochrome P450 family 2 subfamily B member 6)
- CYBA (cytochrome b-245 alpha chain)
- CYP3A7 (cytochrome P450 family 3 subfamily A member 7)
- FMO3 (flavin containing dimethylaniline monoxygenase 3)
- ABCC4 (ATP binding cassette subfamily C member 4 (PEL blood group))
- SLCO1B1 (solute carrier organic anion transporter family member 1B1)
- FOXM1 (forkhead box M1)
- NR1H4 (nuclear receptor subfamily 1 group H member 4)
- MT1A (metallothionein 1A)
- CD276 (CD276 molecule)
- SREBF1 (sterol regulatory element binding transcription factor 1)
- CXCL9 (C-X-C motif chemokine ligand 9)
- CD274 (CD274 molecule)
- CYP2E1 (cytochrome P450 family 2 subfamily E member 1)
- GSTA4 (glutathione S-transferase alpha 4)
- CXADR (CXADR cell adhesion molecule)
- YAP1 (Yes1 associated transcriptional regulator)
- NFE2L2 (NFE2 like bZIP transcription factor 2)
- IL17A (interleukin 17A)
- CDKN2A (cyclin dependent kinase inhibitor 2A)
- CYP2A6 (cytochrome P450 family 2 subfamily A member 6)
- AGR2 (anterior gradient 2, protein disulphide isomerase family member)
- IFNL3 (interferon lambda 3)
- CXCR3 (C-X-C motif chemokine receptor 3)
- CAT (catalase)
- CNR1 (cannabinoid receptor 1)
